Organism: Rattus norvegicus
Source: Gene Ontology annotations
Aspect: cellular component
Evidence codes: IBA biological aspect of ancestor; IEA electronic annotation; ISO sequence orthology; ISS sequence or structural similarity

Genes annotated directly (4):
- Bckdha (branched chain keto acid dehydrogenase E1 subunit alpha): part of, ISS; IBA; ISO
- Bckdhb (branched chain keto acid dehydrogenase E1 subunit beta): part of, ISS; IBA; ISO
- Dbt (dihydrolipoamide branched chain transacylase E2): part of, IBA; IEA; ISO
- Dld (dihydrolipoamide dehydrogenase): part of, ISO

GO term: branched-chain alpha-ketoacid dehydrogenase complex
A multi-enzyme complex that catalyzes the oxidative decarboxylation of branched-chain alpha-ketoacids derived from L-leucine, L-isoleucine, and L-valine to branched-chain acyl-CoAs. The complex comprises multiple copies of three enzymes referred to as E1, E2 and E3: branched-chain alpha-ketoacid dehydrogenase (E1, a heterotetramer of two alpha and two beta subunits), dihydrolipoyl transacylase (E2), and dihydrolipoamide dehydrogenase (E3). Additional proteins may also be present.
Identifier: GO:0160157
Synonyms: BCKD complex; BKDH complex
Parent terms: is a alpha-ketoacid dehydrogenase complex; is a transferase complex
